# Driver genes in AML

Organism: Homo sapiens
Source: IntOGen compendium of mutational cancer drivers

Drivers (71):
- ARHGAP35 (Rho GTPase activating protein 35): loss of function, (1% of 140 samples, TCGA_WXS_AML)
- NF1 (neurofibromin 1): loss of function, (2% of 257 samples, OTHER_WXS_AML_PRY_BEAT_2018); (3% of 140 samples, TCGA_WXS_AML)
- NOTCH2 (notch receptor 2): activating, (7% of 67 samples, ICGC_WXS_AML_LAML_KR_VARSCAN_2019)
- ZRSR2 (zinc finger CCCH-type, RNA binding motif and serine/arginine rich 2): loss of function, (1% of 257 samples, OTHER_WXS_AML_PRY_BEAT_2018)
- NCAPH (non-SMC condensin I complex subunit H): activating, (3% of 140 samples, TCGA_WXS_AML)
- RUNX1 (RUNX family transcription factor 1): loss of function, (7% of 257 samples, OTHER_WXS_AML_PRY_BEAT_2018); (6% of 140 samples, TCGA_WXS_AML)
- ASXL2 (ASXL transcriptional regulator 2): loss of function, (23% of 13 samples, PCAWG_WGS_MYELOID_AML)
- TNC (tenascin C): activating, (2% of 140 samples, TCGA_WXS_AML)
- MYC (MYC proto-oncogene, bHLH transcription factor): loss of function, (1% of 140 samples, TCGA_WXS_AML)
- KMT2C (lysine methyltransferase 2C): loss of function, (11% of 257 samples, OTHER_WXS_AML_PRY_BEAT_2018)
- SRSF2 (serine and arginine rich splicing factor 2): activating, (6% of 257 samples, OTHER_WXS_AML_PRY_BEAT_2018)
- ZCRB1 (zinc finger CCHC-type and RNA binding motif containing 1): activating, (3% of 140 samples, TCGA_WXS_AML)
- JAK2 (Janus kinase 2): activating, (2% of 257 samples, OTHER_WXS_AML_PRY_BEAT_2018)
- LRP1B (LDL receptor related protein 1B): activating, (4% of 140 samples, TCGA_WXS_AML)
- SLC34A2 (solute carrier family 34 member 2): activating, (8% of 50 samples, ICGC_WXS_AML_LAML_KR_2019)
- CBL (Cbl proto-oncogene): loss of function, (2% of 257 samples, OTHER_WXS_AML_PRY_BEAT_2018)
- CCNT1 (cyclin T1): ambiguous mode, (2% of 140 samples, TCGA_WXS_AML)
- CSF3R (colony stimulating factor 3 receptor): loss of function, (2% of 257 samples, OTHER_WXS_AML_PRY_BEAT_2018)
- THRAP3 (thyroid hormone receptor associated protein 3): loss of function, (2% of 140 samples, TCGA_WXS_AML)
- BCLAF1 (BCL2 associated transcription factor 1): activating, (9% of 257 samples, OTHER_WXS_AML_PRY_BEAT_2018)
- MYH11 (myosin heavy chain 11): loss of function, (2% of 140 samples, TCGA_WXS_AML)
- NRAS (NRAS proto-oncogene, GTPase): activating, (14% of 21 samples, STJUDE_WGS_D_AML_2018); (10% of 67 samples, ICGC_WXS_AML_LAML_KR_VARSCAN_2019); 4 more
- FOXO3 (forkhead box O3): activating, (4% of 67 samples, ICGC_WXS_AML_LAML_KR_VARSCAN_2019)
- GATA2 (GATA binding protein 2): activating, (6% of 50 samples, ICGC_WXS_AML_LAML_KR_2019); (6% of 67 samples, ICGC_WXS_AML_LAML_KR_VARSCAN_2019); 1 more | loss of function, (3% of 257 samples, OTHER_WXS_AML_PRY_BEAT_2018)
- FAT4 (FAT atypical cadherin 4): activating, (2% of 140 samples, TCGA_WXS_AML)
- SUZ12 (SUZ12 polycomb repressive complex 2 subunit): loss of function, (1% of 257 samples, OTHER_WXS_AML_PRY_BEAT_2018)
- SMC1A (structural maintenance of chromosomes 1A): activating, (4% of 50 samples, ICGC_WXS_AML_LAML_KR_2019); (3% of 257 samples, OTHER_WXS_AML_PRY_BEAT_2018)
- ETV5 (ETS variant transcription factor 5): activating, (4% of 50 samples, ICGC_WXS_AML_LAML_KR_2019)
- IKZF1 (IKAROS family zinc finger 1): loss of function, (2% of 257 samples, OTHER_WXS_AML_PRY_BEAT_2018)
- TET2 (tet methylcytosine dioxygenase 2): loss of function, (4% of 67 samples, ICGC_WXS_AML_LAML_KR_VARSCAN_2019); (5% of 257 samples, OTHER_WXS_AML_PRY_BEAT_2018); 1 more
- NT5C3A (5'-nucleotidase, cytosolic IIIA): activating, (10% of 50 samples, ICGC_WXS_AML_LAML_KR_2019)
- DNMT3A (DNA methyltransferase 3 alpha): activating, (10% of 50 samples, ICGC_WXS_AML_LAML_KR_2019) | loss of function, (13% of 67 samples, ICGC_WXS_AML_LAML_KR_VARSCAN_2019); (11% of 257 samples, OTHER_WXS_AML_PRY_BEAT_2018); 1 more
- HLA-A (major histocompatibility complex, class I, A): activating, (21% of 67 samples, ICGC_WXS_AML_LAML_KR_VARSCAN_2019); (2% of 257 samples, OTHER_WXS_AML_PRY_BEAT_2018)
- PTPN11 (protein tyrosine phosphatase non-receptor type 11): activating, (8% of 50 samples, ICGC_WXS_AML_LAML_KR_2019); (5% of 257 samples, OTHER_WXS_AML_PRY_BEAT_2018); 2 more
- HCAR3 (hydroxycarboxylic acid receptor 3): activating, (5% of 257 samples, OTHER_WXS_AML_PRY_BEAT_2018)
- ASXL1 (ASXL transcriptional regulator 1): loss of function, (3% of 63 samples, ICGC_WXS_AML_LAML_CN_2019); (1% of 257 samples, OTHER_WXS_AML_PRY_BEAT_2018); 1 more
- PTK6 (protein tyrosine kinase 6): activating, (3% of 63 samples, ICGC_WXS_AML_LAML_CN_2019)
- IDH1 (isocitrate dehydrogenase (NADP(+)) 1): activating, (16% of 50 samples, ICGC_WXS_AML_LAML_KR_2019); (6% of 67 samples, ICGC_WXS_AML_LAML_KR_VARSCAN_2019); 2 more
- PHF6 (PHD finger protein 6): loss of function, (3% of 257 samples, OTHER_WXS_AML_PRY_BEAT_2018); (1% of 140 samples, TCGA_WXS_AML)
- FGD5 (FYVE, RhoGEF and PH domain containing 5): activating, (3% of 67 samples, ICGC_WXS_AML_LAML_KR_VARSCAN_2019)
- UBR5 (ubiquitin protein ligase E3 component n-recognin 5): activating, (2% of 140 samples, TCGA_WXS_AML)
- BCORL1 (BCL6 corepressor like 1): loss of function, (3% of 67 samples, ICGC_WXS_AML_LAML_KR_VARSCAN_2019)
- NKTR (natural killer cell triggering receptor): activating, (4% of 140 samples, TCGA_WXS_AML)
- EZH2 (enhancer of zeste 2 polycomb repressive complex 2 subunit): loss of function, (3% of 67 samples, ICGC_WXS_AML_LAML_KR_VARSCAN_2019); (3% of 257 samples, OTHER_WXS_AML_PRY_BEAT_2018) | activating, (23% of 13 samples, PCAWG_WGS_MYELOID_AML)
- MUC6 (mucin 6, oligomeric mucus/gel-forming (gene/pseudogene)): activating, (52% of 67 samples, ICGC_WXS_AML_LAML_KR_VARSCAN_2019)
- APC (APC regulator of Wnt signaling pathway): loss of function, (3% of 140 samples, TCGA_WXS_AML)
- SIRPA (signal regulatory protein alpha): activating, (3% of 67 samples, ICGC_WXS_AML_LAML_KR_VARSCAN_2019)
- CCND2 (cyclin D2): activating, (4% of 50 samples, ICGC_WXS_AML_LAML_KR_2019)
- PRDM1 (PR/SET domain 1): activating, (2% of 140 samples, TCGA_WXS_AML)
- CEBPA (CCAAT enhancer binding protein alpha): activating, (4% of 67 samples, ICGC_WXS_AML_LAML_KR_VARSCAN_2019) | loss of function, (1% of 257 samples, OTHER_WXS_AML_PRY_BEAT_2018)
- WT1 (WT1 transcription factor): activating, (4% of 50 samples, ICGC_WXS_AML_LAML_KR_2019) | loss of function, (3% of 257 samples, OTHER_WXS_AML_PRY_BEAT_2018)
- SF3B1 (splicing factor 3b subunit 1): activating, (4% of 257 samples, OTHER_WXS_AML_PRY_BEAT_2018); (2% of 140 samples, TCGA_WXS_AML)
- SPEN (spen family transcriptional repressor): loss of function, (4% of 140 samples, TCGA_WXS_AML)
- ACSL3 (acyl-CoA synthetase long chain family member 3): activating, (2% of 140 samples, TCGA_WXS_AML)
- FLG (filaggrin): activating, (4% of 257 samples, OTHER_WXS_AML_PRY_BEAT_2018)
- KIT (KIT proto-oncogene, receptor tyrosine kinase): activating, (24% of 21 samples, STJUDE_WGS_D_AML_2018); (15% of 13 samples, PCAWG_WGS_MYELOID_AML); 3 more | loss of function, (1% of 257 samples, OTHER_WXS_AML_PRY_BEAT_2018)
- RAD21 (RAD21 cohesin complex component): loss of function, (4% of 67 samples, ICGC_WXS_AML_LAML_KR_VARSCAN_2019); (1% of 257 samples, OTHER_WXS_AML_PRY_BEAT_2018)
- PCMTD1 (protein-L-isoaspartate (D-aspartate) O-methyltransferase domain containing 1): loss of function, (3% of 257 samples, OTHER_WXS_AML_PRY_BEAT_2018)
- BCOR (BCL6 corepressor): loss of function, (2% of 257 samples, OTHER_WXS_AML_PRY_BEAT_2018)
- FLT3 (fms related receptor tyrosine kinase 3): activating, (10% of 21 samples, STJUDE_WGS_D_AML_2018); (6% of 50 samples, ICGC_WXS_AML_LAML_KR_2019); 5 more
- MAML2 (mastermind like transcriptional coactivator 2): ambiguous mode, (9% of 67 samples, ICGC_WXS_AML_LAML_KR_VARSCAN_2019)
- U2AF1 (U2 small nuclear RNA auxiliary factor 1): activating, (6% of 257 samples, OTHER_WXS_AML_PRY_BEAT_2018); (4% of 140 samples, TCGA_WXS_AML)
- DDB2 (damage specific DNA binding protein 2): activating, (4% of 50 samples, ICGC_WXS_AML_LAML_KR_2019)
- U2AF2 (U2 small nuclear RNA auxiliary factor 2): activating, (8% of 50 samples, ICGC_WXS_AML_LAML_KR_2019)
- TP53 (tumor protein p53): loss of function, (7% of 257 samples, OTHER_WXS_AML_PRY_BEAT_2018) | activating, (6% of 140 samples, TCGA_WXS_AML)
- IDH2 (isocitrate dehydrogenase (NADP(+)) 2): activating, (10% of 67 samples, ICGC_WXS_AML_LAML_KR_VARSCAN_2019); (11% of 257 samples, OTHER_WXS_AML_PRY_BEAT_2018); 1 more
- FAT1 (FAT atypical cadherin 1): activating, (6% of 67 samples, ICGC_WXS_AML_LAML_KR_VARSCAN_2019)
- USP6 (ubiquitin specific peptidase 6): activating, (9% of 67 samples, ICGC_WXS_AML_LAML_KR_VARSCAN_2019)
- ELF4 (E74 like ETS transcription factor 4): loss of function, (2% of 140 samples, TCGA_WXS_AML)
- STAG2 (STAG2 cohesin complex component): loss of function, (2% of 257 samples, OTHER_WXS_AML_PRY_BEAT_2018)
- KRAS (KRas proto-oncogene, GTPase): activating, (10% of 21 samples, STJUDE_WGS_D_AML_2018); (4% of 257 samples, OTHER_WXS_AML_PRY_BEAT_2018); 3 more

Parent terms: is a Cancer driver genes, all tumour types
